Gene set: regulation of microtubule binding
Species: Homo sapiens
Database: Harmonizome dataset GO Biological Process Annotations 2025
Link: http://amigo.geneontology.org/amigo/term/GO:1904526
Set type: biological process
Association: gene-biological process associations from curated gene annotations
Measurement: association by literature curation

Genes (7):
MARK2, PPP2CB, DRC4, ABL1, PPP2CA, TTBK2, METAP2
